# Epstein-Barr virus infection

Organism: Homo sapiens
Source: miEAA, miRPathDB KEGG mature

microRNAs (99):
hsa-miR-149-5p, hsa-miR-23b-3p, hsa-miR-30c-5p, hsa-miR-451a, hsa-miR-29b-1-5p, hsa-miR-324-5p, hsa-miR-515-3p, hsa-miR-152-3p, hsa-miR-5581-3p, hsa-miR-92a-3p, hsa-miR-30e-3p, hsa-miR-6503-3p, hsa-miR-532-5p, hsa-miR-550a-3p, hsa-miR-31-3p, hsa-miR-203a-3p, hsa-miR-365a-3p, hsa-let-7f-2-3p, hsa-miR-141-3p, hsa-miR-155-5p, hsa-miR-200a-3p, hsa-miR-503-5p, hsa-miR-221-3p, hsa-miR-16-5p, hsa-miR-125a-5p,
hsa-miR-15a-5p, hsa-miR-143-3p, hsa-miR-30a-5p, hsa-miR-200c-3p, hsa-miR-184, hsa-miR-138-5p, hsa-miR-22-3p, hsa-miR-331-3p, hsa-miR-935, hsa-miR-424-5p, hsa-miR-302a-5p, hsa-miR-708-5p, hsa-miR-744-5p, hsa-miR-4671-5p, hsa-miR-125b-1-3p, hsa-miR-208b-3p, hsa-miR-199a-5p, hsa-miR-208a-3p, hsa-miR-198, hsa-miR-214-3p, hsa-miR-542-3p, hsa-miR-126-3p, hsa-miR-223-3p, hsa-miR-6750-5p, hsa-miR-30a-3p,
hsa-miR-125b-5p, hsa-miR-200c-5p, hsa-miR-497-5p, hsa-miR-196b-5p, hsa-miR-146a-5p, hsa-miR-10b-5p, hsa-miR-145-5p, hsa-miR-203a-5p, hsa-miR-33b-5p, hsa-miR-30d-3p, hsa-miR-601, hsa-let-7a-5p, hsa-miR-598-3p, hsa-miR-6841-5p, hsa-miR-148a-3p, hsa-miR-34a-5p, hsa-miR-378a-3p, hsa-miR-15b-5p, hsa-miR-4318, hsa-miR-6503-5p, hsa-miR-195-5p, hsa-miR-19a-3p, hsa-miR-212-3p, hsa-miR-615-3p, hsa-miR-21-5p,
hsa-miR-98-5p, hsa-miR-765, hsa-miR-381-5p, hsa-miR-4516, hsa-miR-625-3p, hsa-miR-30d-5p, hsa-let-7b-5p, hsa-miR-4643, hsa-miR-29a-3p, hsa-miR-6822-5p, hsa-miR-200b-3p, hsa-miR-141-5p, hsa-miR-5696, hsa-miR-499a-5p, hsa-miR-146b-5p, hsa-let-7e-5p, hsa-miR-224-5p, hsa-miR-448, hsa-miR-6838-5p, hsa-miR-429, hsa-miR-892a, hsa-miR-423-3p, hsa-miR-29b-3p, hsa-miR-4527
